Set: iprodione
Species: Homo sapiens
Database: Harmonizome dataset CTD Gene-Chemical Interactions
Description: An imidazolidine-2,4-dione in which the nitrogen at position 1 is substituted by an N-(isopropyl)carboxamide group while that at position 3 is substituted by a 3,5-dichlorophenyl group. A contact fungicide, it blocks the growth of the fungal mycelium and inhibits the germination of fungal spores. It is used on fruit and vegetable crops affected by various fungal diseases. It is also used as a nematicide. (Chemical Entities of Biological Interest Ontology, CHEBI_28909)
Link: http://ctdbase.org/detail.go?type=chem&acc=C033148
Set type: chemical
Association: gene-chemical associations by manual literature curation
Measurement: association by literature curation

Genes (6):
AHR, AR, CYP19A1, H2AX, NR1I2, PPARG
